Organism: Homo sapiens
Source: Harmonizome dataset GO Biological Process Annotations 2015
Set type: biological process

Genes (1):
PHOX2A

Gene set: locus ceruleus development
The process whose specific outcome is the progression of the locus ceruleus over time, from its formation to the mature structure. The locus ceruleus is a dense cluster of neurons within the dorsorostral pons. This nucleus is the major location of neurons that release norepinephrine throughout the brain, and is responsible for physiological responses to stress and panic. (Gene Ontology, GO_0021703)
Link: http://amigo.geneontology.org/amigo/term/GO:0021703
